Gene list: TG(18:1(9Z)/22:2(13Z,16Z)/22:6(4Z,7Z,10Z,13Z,16Z,19Z))
Species: Homo sapiens
Database: Harmonizome dataset HMDB Metabolites of Enzymes
Link: http://www.hmdb.ca/metabolites/HMDB50119
Set type: metabolite
Association: protein-metabolite associations by manual literature curation
Measurement: association by literature curation

Genes (34):
- P4HB (prolyl 4-hydroxylase subunit beta)
- MOGAT3 (monoacylglycerol O-acyltransferase 3)
- CPT1A (carnitine palmitoyltransferase 1A)
- APOA4 (apolipoprotein A4)
- PLB1 (phospholipase B1)
- PNLIP (pancreatic lipase)
- LIPA (lipase A, lysosomal acid type)
- CPT2 (carnitine palmitoyltransferase 2)
- MGLL (monoglyceride lipase)
- CD36 (CD36 molecule (CD36 blood group))
- CETP (cholesteryl ester transfer protein)
- PNPLA4 (patatin like domain 4, phospholipase and triacylglycerol lipase)
- PNPLA3 (patatin like domain 3, 1-acylglycerol-3-phosphate O-acyltransferase)
- DGAT2 (diacylglycerol O-acyltransferase 2)
- APOA1 (apolipoprotein A1)
- LIPF (lipase F, gastric type)
- PNLIPRP2 (pancreatic lipase related protein 2 (gene/pseudogene))
- APOB (apolipoprotein B)
- APOC3 (apolipoprotein C3)
- LIPE (lipase E, hormone sensitive type)
- APOA5 (apolipoprotein A5)
- LPL (lipoprotein lipase)
- MOGAT1 (monoacylglycerol O-acyltransferase 1)
- CES1 (carboxylesterase 1)
- LIPG (lipase G, endothelial type)
- DGAT1 (diacylglycerol O-acyltransferase 1)
- MOGAT2 (monoacylglycerol O-acyltransferase 2)
- CPT1B (carnitine palmitoyltransferase 1B)
- PNLIPRP1 (pancreatic lipase related protein 1)
- SLC27A1 (solute carrier family 27 member 1)
- LIPC (lipase C, hepatic type)
- MTTP (microsomal triglyceride transfer protein)
- CEL (carboxyl ester lipase)
- APOE (apolipoprotein E)
